Set: HP_EMBRYONAL_RHABDOMYOSARCOMA
Species: Homo sapiens
Database: MSigDB 2026.2.Hs, Human Phenotype Ontology
Description: Embryonal rhabdomyosarcoma
Exact source: HP:0006743

Members (5):
- BUB1B (BUB1 mitotic checkpoint serine/threonine kinase B)
- DICER1 (dicer 1, ribonuclease III)
- MAD1L1 (mitotic arrest deficient 1 like 1)
- NF1 (neurofibromin 1)
- SLC67A1 (solute carrier family 67 member 1)
